Organism: Homo sapiens
Source: Harmonizome dataset GO Biological Process Annotations 2025
Set type: biological process
Association: gene-biological process associations from curated gene annotations
Measurement: association by literature curation

Genes (8):
- CALR (calreticulin)
- C1QBP (complement C1q binding protein)
- CCR6 (C-C motif chemokine receptor 6)
- CCR7 (C-C motif chemokine receptor 7)
- IL12A (interleukin 12A)
- LGALS9 (galectin 9)
- SLAMF8 (SLAM family member 8)
- GAS6 (growth arrest specific 6)

Gene list: regulation of dendritic cell chemotaxis
Any process that modulates the frequency, rate or extent of dendritic cell chemotaxis. (Gene Ontology, GO_2000508)
Link: http://amigo.geneontology.org/amigo/term/GO:2000508
